Organism: Homo sapiens
Source: Enrichr library Reactome 2022
Set type: genes taking part in a curated pathway
Resource: https://reactome.org/download-data

Genes (116):
TTF1 CHD4 DNMT3L RBBP4 TDG H2BC1 MNAT1 EED H2AZ2 MTA2 POLR1D H2AC6 H2BC17 BAZ1B TAF1D TET2 ERCC2 CDK7 H2AC14 SIN3B CHD3 TAF1A RBBP7 KAT2A SUZ12
POLR1G PHF19 TET3 GTF2H1 POLR2H H2BC5 GSK3B DNMT3B TAF1C POLR2K UHRF1 PHF1 H2AC4 H2AJ RRP8 POLR1B H2BC12L H3C7 H2AC20 DPEP2 H3C13 H2AB1 H2BC4 H3-3B POLR1E
H2AZ1 H2BC14 CCNH SAP130 DEK H2BC9 TET1 GATAD2A H2BC26 SAP18 KAT2B GTF2H3 DNMT1 TAF1B BAZ2A H2BC21 SAP30L SIRT1 SIN3A JARID2 EZH2 POLR1F H2BC12 H4C15 MTA1
ARID4B H2BC13 GTF2H2 H2AC7 POLR2L GTF2H5 H2AX SAP30BP POLR1A AEBP2 H2BC11 MYO1E EP300 ERCC6 MYBBP1A HDAC1 SUV39H1 SAP30 EHMT2 CBX3 MTA3 TBP SF3B1 H2BC15 POLR2F
H2BC3 H2AC19 ERCC3 GTF2H4 MTF2 SUDS3 DPEP3 GATAD2B SMARCA5 HDAC2 DDX56 UBTF POLR1H POTEF DNMT3A POLR2E

Gene set: Epigenetic Regulation Of Gene Expression R-HSA-212165
